# negative regulation by host of symbiont catalytic activity (GO:0052403)

Organism: Homo sapiens
Source: miEAA, GO Annotations indirect mature

microRNAs (31):
hsa-miR-8055, hsa-miR-6513-5p, hsa-miR-4638-5p, hsa-miR-1307-3p, hsa-miR-1304-5p, hsa-miR-1289, hsa-miR-6741-3p, hsa-miR-5089-5p, hsa-miR-3198, hsa-miR-129-5p, hsa-miR-6807-5p, hsa-miR-4772-3p, hsa-miR-548t-5p, hsa-miR-4425, hsa-miR-4497, hsa-miR-6890-3p, hsa-miR-4309, hsa-miR-769-3p, hsa-miR-450b-3p, hsa-miR-6134, hsa-miR-4284, hsa-miR-4294, hsa-miR-6728-5p, hsa-miR-6511b-5p, hsa-miR-6811-5p,
hsa-miR-548az-5p, hsa-miR-6880-5p, hsa-miR-3140-3p, hsa-miR-3147, hsa-miR-7854-3p, hsa-miR-335-5p
